Organism: Homo sapiens
Source: Harmonizome dataset DISEASES Experimental Gene-Disease Association Evidence Scores
Set type: disease
Association: gene-disease associations by integrating evidence from experimental studies
Measurement: genetic association by data aggregation from genome-wide association and other genetic association studies

Genes (131):
- TRIM26 (tripartite motif containing 26)
- POM121L2 (POM121 transmembrane nucleoporin like 2)
- NKAPL (NFKB activating protein like)
- TSPAN18 (tetraspanin 18)
- DPYD (dihydropyrimidine dehydrogenase)
- LSM1 (LSM1 homolog, mRNA degradation associated)
- NOTCH4 (notch receptor 4)
- NRGN (neurogranin)
- HHAT (hedgehog acyltransferase)
- H2AC12 (H2A clustered histone 12)
- MPC2 (mitochondrial pyruvate carrier 2)
- CNNM2 (cyclin and CBS domain divalent metal cation transport mediator 2)
- NT5C2 (5'-nucleotidase, cytosolic II)
- AMPD3 (adenosine monophosphate deaminase 3)
- SLC39A10 (solute carrier family 39 member 10)
- SDCCAG8 (SHH signaling and ciliogenesis regulator SDCCAG8)
- MUSTN1 (musculoskeletal, embryonic nuclear protein 1)
- ITIH4 (inter-alpha-trypsin inhibitor heavy chain 4)
- EHF (ETS homologous factor)
- HLA-DQA1 (major histocompatibility complex, class II, DQ alpha 1)
- CCDC39 (coiled-coil domain 39 molecular ruler complex subunit)
- PIK3C2A (phosphatidylinositol-4-phosphate 3-kinase catalytic subunit type 2 alpha)
- SLC26A9 (solute carrier family 26 member 9)
- CEACAM21 (CEA cell adhesion molecule 21)
- ZNF804A (zinc finger protein 804A)
- SLAMF1 (signaling lymphocytic activation molecule family member 1)
- BRD1 (bromodomain containing 1)
- NFKB1 (nuclear factor kappa B subunit 1)
- TRANK1 (tetratricopeptide repeat and ankyrin repeat containing 1)
- MMP16 (matrix metallopeptidase 16)
- VRK2 (VRK serine/threonine kinase 2)
- AS3MT (arsenite methyltransferase)
- GRIK3 (glutamate ionotropic receptor kainate type subunit 3)
- PKNOX2 (PBX/knotted 1 homeobox 2)
- RPP21 (ribonuclease P subunit p21)
- ANKS1B (ankyrin repeat and sterile alpha motif domain containing 1B)
- GPR137B (G protein-coupled receptor 137B)
- RELN (reelin)
- PRMT6 (protein arginine methyltransferase 6)
- DRD2 (dopamine receptor D2)
- HUNK (hormonally up-regulated Neu-associated kinase)
- CHST8 (carbohydrate sulfotransferase 8)
- PTBP2 (polypyrimidine tract binding protein 2)
- IL1A (interleukin 1 alpha)
- CTNNA3 (catenin alpha 3)
- ADGRL3 (adhesion G protein-coupled receptor L3)
- SNX29 (sorting nexin 29)
- PRKCZ (protein kinase C zeta)
- RBM19 (RNA binding motif protein 19)
- ADAMTS6 (ADAM metallopeptidase with thrombospondin type 1 motif 6)
- CCDC60 (coiled-coil domain containing 60)
- MAP3K9 (mitogen-activated protein kinase kinase kinase 9)
- SLCO6A1 (solute carrier organic anion transporter family member 6A1)
- TCF4 (transcription factor 4)
- ZFP90 (ZFP90 zinc finger protein)
- STT3A (STT3 oligosaccharyltransferase complex catalytic subunit A)
- WWOX (WW domain containing oxidoreductase)
- LYZL4 (lysozyme like 4)
- PLAA (phospholipase A2 activating protein)
- ITGB1 (integrin subunit beta 1)
- FXR1 (FMR1 autosomal homolog 1)
- PTGS2 (prostaglandin-endoperoxide synthase 2)
- ZNF706 (zinc finger protein 706)
- CLC (Charcot-Leyden crystal galectin)
- PTPRG (protein tyrosine phosphatase receptor type G)
- CLDN1 (claudin 1)
- PTPN21 (protein tyrosine phosphatase non-receptor type 21)
- CALN1 (calneuron 1)
- AGBL1 (AGBL carboxypeptidase 1)
- MTAP (methylthioadenosine phosphorylase)
- CACNA1C (calcium voltage-gated channel subunit alpha1 C)
- MYO18B (myosin XVIIIB)
- GRID1 (glutamate ionotropic receptor delta type subunit 1)
- PLCB2 (phospholipase C beta 2)
- ITSN2 (intersectin 2)
- PID1 (phosphotyrosine interaction domain containing 1)
- FEZ1 (fasciculation and elongation protein zeta 1)
- CXCL12 (C-X-C motif chemokine ligand 12)
- RERE (arginine-glutamic acid dipeptide repeats)
- PCDH20 (protocadherin 20)
- RSL24D1 (ribosomal L24 domain containing 1)
- IFT88 (intraflagellar transport 88)
- CDKN3 (cyclin dependent kinase inhibitor 3)
- METTL15 (methyltransferase 15, mitochondrial 12S rRNA N4-cytidine)
- BMP7 (bone morphogenetic protein 7)
- ANXA1 (annexin A1)
- SNX19 (sorting nexin 19)
- ACSM1 (acyl-CoA synthetase medium chain family member 1)
- PPFIA2 (PPFI scaffold protein A2)
- GPC1 (glypican 1)
- RORA (RAR related orphan receptor A)
- ATXN1 (ataxin 1)
- PRRC2A (proline rich coiled-coil 2A)
- MAD1L1 (mitotic arrest deficient 1 like 1)
- CDC42 (cell division cycle 42)
- ROBO2 (roundabout guidance receptor 2)
- NPAS3 (neuronal PAS domain protein 3)
- NEDD1 (NEDD1 gamma-tubulin ring complex targeting factor)
- DRAXIN (dorsal inhibitory axon guidance protein)
- MSRA (methionine sulfoxide reductase A)
- MAST4 (microtubule associated serine/threonine kinase family member 4)
- MXRA5 (matrix remodeling associated 5)
- ARL4AP1 (ARF like GTPase 4A pseudogene 1)
- TRAF3 (TNF receptor associated factor 3)
- BMAL1 (basic helix-loop-helix ARNT like 1)
- LNX2 (ligand of numb-protein X 2)
- HLA-DRB1 (major histocompatibility complex, class II, DR beta 1)
- ARHGAP31 (Rho GTPase activating protein 31)
- FBXO11 (F-box protein 11)
- TNIK (TRAF2 and NCK interacting kinase)
- MFAP3 (microfibril associated protein 3)
- CNTNAP5 (contactin associated protein family member 5)
- SHISA9 (shisa family member 9)
- AGAP1 (ArfGAP with GTPase domain, ankyrin repeat and PH domain 1)
- KIF26B (kinesin family member 26B)
- SH3RF1 (SH3 domain containing ring finger 1)
- TMTC1 (transmembrane O-mannosyltransferase targeting cadherins 1)
- SUCNR1 (succinate receptor 1)
- FMR1NB (FMR1 neighbor)
- HABP2 (hyaluronan binding protein 2)
- CIART (circadian associated repressor of transcription)
- CACNA1I (calcium voltage-gated channel subunit alpha1 I)
- SETBP1 (SET binding protein 1)
- ARAP1 (ArfGAP with RhoGAP domain, ankyrin repeat and PH domain 1)
- NLRC5 (NLR family CARD domain containing 5)
- ANK3 (ankyrin 3)
- YLPM1 (YLP motif containing 1)
- ZFYVE28 (zinc finger FYVE-type containing 28)
- MMS22L (MMS22 like, DNA repair protein)
- SCAND3 (SCAN domain containing 3)
- EBF2 (EBF transcription factor 2)

Gene list: schizophrenia
A major psychotic disorder characterized by abnormalities in the perception or expression of reality. It affects the cognitive and psychomotor functions. Common clinical signs and symptoms include delusions, hallucinations, disorganized thinking, and retreat from reality.. A severe emotional disorder of psychotic depth characteristically marked by a retreat from reality with delusion formation, HALLUCINATIONS, emotional disharmony, and regressive behavior. (Experimental Factor Ontology, EFO_0000692)
